Wnt signalosome
Drosophila melanogaster, Gene Ontology annotations

A multiprotein protein complex containing membrane-localized Wnt receptors and cytosolic protein complexes, which is capable of transmitting the Wnt signal. Contains at least a Wnt protein, LRP5 or LRP6, a member of the Frizzled (Fz) family, Axin and and a Dishevelled (DVL) protein.

Identifier: GO:1990909
Synonyms: LRP5/6 signalosome; Wnt signalosome complex; Wnt-LRP5/6 signalosome
Parent terms: is a protein-containing complex
Aspect: cellular component
Evidence codes: IDA direct assay

Genes annotated directly (4):
- Axn (Axin): part of, IDA PMID:12711303
- arr (arrow): part of, IDA PMID:12711303
- fz2 (frizzled 2): part of, IDA PMID:12711303
- dsh (dishevelled): part of, IDA PMID:12711303
